Organism: Gallus gallus
Source: Gene Ontology annotations
Aspect: biological process
Evidence codes: IBA biological aspect of ancestor; IEA electronic annotation

Genes annotated directly: involved in, IEA (7):
A0A8V0Y0L8, CHMP4C, RILP, SORT1, VPS36, VPS4A, VPS4B

Genes annotated directly: involved in, IBA (5):
CHMP1A, CHMP1B, CHMP2A, CHMP2B, CHMP3

Further genes annotated to more specific terms (11):
UBXN6 LYST CHMP7 VTA1 SNF8 CHMP6 PTPN23 STAM MVB12A CHMP5 CHMP4B

GO term: endosome transport via multivesicular body sorting pathway
The directed movement of substances from endosomes to lysosomes or vacuoles by a pathway in which molecules are sorted into multivesicular bodies, which then fuse with the target compartment.
Identifier: GO:0032509
Synonyms: endosome transport via MVB sorting pathway
Parent terms: is a endosomal transport; is a multivesicular body sorting pathway
Child terms with annotated genes: endosome to lysosome transport via multivesicular body sorting pathway (5); late endosome to vacuole transport via multivesicular body sorting pathway (10)
